# glucuronyl-galactosyl-proteoglycan 4-alpha-N-acetylglucosaminyltransferase activity

Organism: Caenorhabditis elegans
Source: Gene Ontology annotations
Aspect: molecular function
Evidence codes: EXP inferred from experiment; IEA electronic annotation

Catalysis of the reaction: 3-O-(beta-D-GlcA-(1->3)-beta-D-Gal-(1->3)-beta-D-Gal-(1->4)-beta-D-Xyl)-L-seryl-[protein] + UDP-N-acetyl-alpha-D-glucosamine = 3-O-(alpha-D-GlcNAc-(1->4)-beta-D-GlcA-(1->3)-beta-D-Gal-(1->3)-beta-D-Gal-(1->4)-beta-D-Xyl)-L-seryl-[protein] + H+ + UDP.

Genes annotated directly (1):
- rib-2 (Exostosin-like-3 homolog): enables, EXP PMID:11121397; EXP PMID:17237233; IEA

Identifier: GO:0001888
Parent terms: is a acetylglucosaminyltransferase activity
